Disease: familial thyroid dyshormonogenesis
Species: Rattus norvegicus
Database: Rat Genome Database disease ontology annotations
Description: A congenital hypothyroidism characterized by thyroid hormone deficiency that is present from birth and results from defects in thyroid hormone synthesis.
Identifier: DOID:0112183
Synonyms: dyshormogenetic goiter; thyroid dyshormonogenesis; thyroid hormonogenesis defect
Parent terms: is a congenital hypothyroidism
Child terms with annotated genes: Pendred syndrome (6); thyroid dyshormonogenesis 5 (1); thyroid dyshormonogenesis 1 (1); thyroid dyshormonogenesis 2A (1); thyroid dyshormonogenesis 3 (1); thyroid dyshormonogenesis 4 (1); thyroid dyshormonogenesis 6 (1)
Evidence codes: ISO sequence orthology

Genes annotated directly (2):
- Duox2 (dual oxidase 2): ISO from ClinVar PMID:12110737
- Duoxa2 (dual oxidase maturation factor 2): ISO from ClinVar PMID:18042646

Further genes annotated to more specific terms (10):
- Cldn9 (claudin 9)
- Diaph1 (diaphanous-related formin 1)
- Foxi1 (forkhead box I1)
- Iyd (iodotyrosine deiodinase)
- Kcnj10 (potassium inwardly-rectifying channel, subfamily J, member 10)
- Otof (otoferlin)
- Slc26a4 (solute carrier family 26 member 4)
- Slc5a5 (solute carrier family 5 member 5)
- Tg (thyroglobulin)
- Tpo (thyroid peroxidase)
